Organism: Arabidopsis thaliana
Source: AGRIS AtRegNet (part 1 of 3)

DAP-seq targets, PMID 27203113 (6051):
2-Cys Prx B, 3xHMG-box1, 3xHMG-box2, 4CL1, 4CL3, 4CL8, 5PTASE11, 5PTASE13, A/N-InvF, AAC1, AAE1, AAE14, AAE15, AAE2, AAE5, AAE7, AAO2, AAO3, AAP1, AAP3, AAP5, AAP8, AAPT1, AAR3, AAT,
ABA3, ABCA6, ABCA7, ABCA8, ABCB1, ABCB13, ABCB16, ABCB17, ABCB22, ABCB9, ABCC13, ABCF1, ABCF5, ABCG11, ABCG12, ABCG18, ABCG22, ABCG23, ABCG27, ABCG29, ABCG33, ABCG34, ABCG35, ABCG39, ABCG41,
ABCG5, ABCI16, ABCI19, ABCI21, ABI1, ABI2, ABI3, ABIL1, ABIL3, ABO5, ABR1, ACA1, ACA10, ACA9, ACBP3, ACBP4, ACBP5, ACHT3, ACO2, ACOS5, ACR3, ACR7, ACS4, ACS5, ACS6,
ACS8, ACT1, ACT11, ADA2A, ADAP, ADF5, ADF9, ADK1, ADL6, ADPG1, ADS1, ADS2, ADT1, ADT5, ADT6, AFH1, AFP1, AG, AGC2-1, AGD6, AGD8, AGF1, AGF2, AGL103, AGL19,
AGL20, AGL21, AGL24, AGL38, AGL42, AGL67, AGL77, AGL8, AGL95, AGL96, AGL98, AGL99, AGO10, AGO5, AGP12, AGP15, AGP17, AGP18, AGP23, AGP26, AGP31, AGP6, AGP7, AHL20, AIF1,
AIG2L, AILP1, AIRP2, AK-LYS1, AKR4C10, AKR4C11, AKRP, ALA2, ALA3, ALATS, ALB1, ALC, ALDH2C4, ALDH3H1, ALE2, ALMT1, ALMT9, ALN, ALPHA DOX2, ALPHA-SNAP2, AME3, AMK2, AMR1, AMT1;2, AMT1;3,
AMT1;4, AMY3, AN, ANAC087, ANK1, ANL2, ANNAT1, ANT1, ANTR2, AOP2, AOP3, AOX2, AP2, AP4.3A, APC6, APE1, APE2, APEM9, APG1, APG8A, APK2B, APK4, APL, APO2, APO3,
APRL4, APRR2, APRR4, APS2, APS3, APT3, APTX, APY1, AR781, ARA-2, ARA12, ARA4, ARAD1, ARAD2, ARC5, ARC6, ARCK1, ARF1, ARF10, ARF16, ARF17, ARF6, ARGAH1, ARI2, ARI4,
ARI5, ARI7, ARI8, ARIA, ARO1, ARO2, ARO3, ARP, ARR11, ARR4, ArRABA1h, ARSK1, ARV1, AS2, ASA2, ASHR2, ASL9, ASML2, ASPG1, ASPGA1, ASPGB1, AST91, AT-HF, AT1G01130, AT1G01180,
AT1G01250, AT1G01300, AT1G01305, AT1G01310, AT1G01320, AT1G01453, AT1G01540, AT1G01570, AT1G01730, AT1G01840, AT1G01930, AT1G01980, AT1G02020, AT1G02040, AT1G02060, AT1G02070, AT1G02110, AT1G02160, AT1G02210, AT1G02300, AT1G02305, AT1G02330, AT1G02370, AT1G02380, AT1G02391,
AT1G02405, AT1G02650, AT1G02660, AT1G02710, AT1G02810, AT1G02870, AT1G02890, AT1G02960, AT1G02965, AT1G03022, AT1G03106, AT1G03220, AT1G03390, AT1G03580, AT1G03620, AT1G03687, AT1G03720, AT1G03730, AT1G03740, AT1G03760, AT1G03830, AT1G03890, AT1G03910, AT1G04150, AT1G04360,
AT1G04425, AT1G04430, AT1G04445, AT1G04470, AT1G04480, AT1G04570, AT1G04660, AT1G04670, AT1G04680, AT1G04684, AT1G04770, AT1G04778, AT1G04800, AT1G04930, AT1G05020, AT1G05030, AT1G05061, AT1G05135, AT1G05136, AT1G05140, AT1G05170, AT1G05240, AT1G05310, AT1G05370, AT1G05380,
AT1G05410, AT1G05577, AT1G05740, AT1G05870, AT1G05920, AT1G05950, AT1G06000, AT1G06002, AT1G06020, AT1G06137, AT1G06265, AT1G06340, AT1G06475, AT1G06650, AT1G06710, AT1G06720, AT1G06750, AT1G06760, AT1G06980, AT1G07040, AT1G07128, AT1G07200, AT1G07270, AT1G07280, AT1G07440,
AT1G07615, AT1G07728, AT1G07740, AT1G07830, AT1G07840, AT1G07850, AT1G07870, AT1G07901, AT1G08165, AT1G08210, AT1G08230, AT1G08270, AT1G08280, AT1G08315, AT1G08530, AT1G08610, AT1G08800, AT1G08890, AT1G08900, AT1G08910, AT1G09176, AT1G09320, AT1G09390, AT1G09483, AT1G09490,
AT1G09520, AT1G09750, AT1G09800, AT1G09820, AT1G09920, AT1G10020, AT1G10090, AT1G10140, AT1G10350, AT1G10380, AT1G10585, AT1G10640, AT1G10650, AT1G10690, AT1G10747, AT1G10750, AT1G10865, AT1G10880, AT1G11090, AT1G11100, AT1G11125, AT1G11145, AT1G11210, AT1G11220, AT1G11360,
AT1G11380, AT1G11390, AT1G11550, AT1G11590, AT1G11608, AT1G11700, AT1G11730, AT1G11740, AT1G11770, AT1G11820, AT1G11850, AT1G11930, AT1G11940, AT1G12000, AT1G12064, AT1G12250, AT1G12330, AT1G12380, AT1G12411, AT1G12423, AT1G12440, AT1G12500, AT1G12570, AT1G12667, AT1G12960,
AT1G13350, AT1G13370, AT1G13470, AT1G13605, AT1G13610, AT1G13630, AT1G13635, AT1G13640, AT1G13750, AT1G13780, AT1G13820, AT1G13930, AT1G13970, AT1G14090, AT1G14180, AT1G14390, AT1G14450, AT1G14518, AT1G14590, AT1G14650, AT1G14670, AT1G14710, AT1G14780, AT1G14890, AT1G14940,
AT1G14990, AT1G15030, AT1G15125, AT1G15130, AT1G15165, AT1G15190, AT1G15290, AT1G15490, AT1G15590, AT1G15670, AT1G15825, AT1G15840, AT1G16022, AT1G16170, AT1G16320, AT1G16445, AT1G16510, AT1G16630, AT1G16705, AT1G16790, AT1G16810, AT1G16840, AT1G16850, AT1G16858, AT1G16860,
AT1G17147, AT1G17160, AT1G17270, AT1G17345, AT1G17430, AT1G17520, AT1G17620, AT1G17680, AT1G17830, AT1G17910, AT1G17970, AT1G18290, AT1G18360, AT1G18440, AT1G18490, AT1G18560, AT1G18680, AT1G18810, AT1G18990, AT1G19025, AT1G19060, AT1G19110, AT1G19230, AT1G19290, AT1G19380,
AT1G19400, AT1G19410, AT1G19470, AT1G19480, AT1G19500, AT1G19530, AT1G19650, AT1G19710, AT1G19740, AT1G19835, AT1G19880, AT1G19960, AT1G20030, AT1G20110, AT1G20280, AT1G20460, AT1G20480, AT1G20490, AT1G20500, AT1G20530, AT1G20690, AT1G20730, AT1G20740, AT1G20750, AT1G20795,
AT1G20800, AT1G20823, AT1G20970, AT1G20990, AT1G21010, AT1G21140, AT1G21150, AT1G21300, AT1G21326, AT1G21330, AT1G21400, AT1G21470, AT1G21475, AT1G21490, AT1G21520, AT1G21530, AT1G21540, AT1G21560, AT1G21580, AT1G21590, AT1G21670, AT1G21680, AT1G21770, AT1G21790, AT1G22030,
AT1G22065, AT1G22230, AT1G22350, AT1G22410, AT1G22480, AT1G22540, AT1G22600, AT1G22610, AT1G22720, AT1G22850, AT1G22885, AT1G23074, AT1G23170, AT1G23180, AT1G23200, AT1G23205, AT1G23300, AT1G23390, AT1G23500, AT1G23570, AT1G23770, AT1G24068, AT1G24160, AT1G24210, AT1G24405,
AT1G24530, AT1G24600, AT1G24620, AT1G25230, AT1G25370, AT1G25400, AT1G25430, AT1G25472, AT1G25510, AT1G25530, AT1G25682, AT1G26100, AT1G26200, AT1G26270, AT1G26290, AT1G26650, AT1G26762, AT1G26771, AT1G26850, AT1G26860, AT1G26880, AT1G26940, AT1G27020, AT1G27030, AT1G27090,
AT1G27100, AT1G27150, AT1G27170, AT1G27200, AT1G27210, AT1G27385, AT1G27470, AT1G27530, AT1G27700, AT1G27890, AT1G27921, AT1G28080, AT1G28281, AT1G28500, AT1G28540, AT1G28570, AT1G28580, AT1G28600, AT1G28610, AT1G28620, AT1G28630, AT1G28650, AT1G28680, AT1G28685, AT1G29040,
AT1G29041, AT1G29060, AT1G29100, AT1G29140, AT1G29160, AT1G29195, AT1G29270, AT1G29290, AT1G29465, AT1G29470, AT1G29530, AT1G29660, AT1G29670, AT1G29720, AT1G29760, AT1G29790, AT1G29980, AT1G30016, AT1G30080, AT1G30130, AT1G30150, AT1G30180, AT1G30280, AT1G30300, AT1G30340,
AT1G30350, AT1G30590, AT1G30700, AT1G30720, AT1G30730, AT1G30740, AT1G30757, AT1G30760, AT1G30800, AT1G30820, AT1G30845, AT1G30870, AT1G30920, AT1G30960, AT1G31080, AT1G31110, AT1G31175, AT1G31220, AT1G31240, AT1G31300, AT1G31310, AT1G31319, AT1G31450, AT1G31550, AT1G31710,
AT1G31720, AT1G31850, AT1G31910, AT1G31990, AT1G32160, AT1G32172, AT1G32190, AT1G32250, AT1G32290, AT1G32470, AT1G32580, AT1G32600, AT1G32630, AT1G32650, AT1G32740, AT1G32760, AT1G32763, AT1G32890, AT1G32928, AT1G32950, AT1G32975, AT1G33020, AT1G33030, AT1G33170, AT1G33220,
AT1G33230, AT1G33250, AT1G33265, AT1G33270, AT1G33330, AT1G33420, AT1G33510, AT1G33530, AT1G33600, AT1G33612, AT1G33670, AT1G33680, AT1G33760, AT1G33811, AT1G33840, AT1G33860, AT1G33900, AT1G33950, AT1G33970, AT1G34040, AT1G34044, AT1G34110, AT1G34160, AT1G34200, AT1G34270,
AT1G34281, AT1G34340, AT1G34480, AT1G34545, AT1G34575, AT1G34640, AT1G35200, AT1G35210, AT1G35220, AT1G35465, AT1G35535, AT1G35570, AT1G35700, AT1G35710, AT1G35780, AT1G35790, AT1G36060, AT1G36105, AT1G36150, AT1G36210, AT1G36395, AT1G36406, AT1G36690, AT1G38149, AT1G40101,
AT1G42480, AT1G42980, AT1G43030, AT1G43245, AT1G43624, AT1G43666, AT1G43810, AT1G43883, AT1G44125, AT1G44160, AT1G44191, AT1G44224, AT1G44542, AT1G44740, AT1G44810, AT1G44820, AT1G44830, AT1G44890, AT1G44970, AT1G45000, AT1G45140, AT1G45163, AT1G45170, AT1G45230, AT1G45248,
AT1G45688, AT1G45760, AT1G46552, AT1G46840, AT1G47317, AT1G47320, AT1G47435, AT1G47440, AT1G47450, AT1G47520, AT1G47565, AT1G47655, AT1G47770, AT1G47830, AT1G47860, AT1G47885, AT1G47900, AT1G47920, AT1G48090, AT1G48100, AT1G48120, AT1G48340, AT1G48750, AT1G48860, AT1G48890,
AT1G49015, AT1G49032, AT1G49200, AT1G49230, AT1G49280, AT1G49290, AT1G49350, AT1G49390, AT1G49420, AT1G49450, AT1G49475, AT1G49490, AT1G49500, AT1G49580, AT1G49640, AT1G49650, AT1G49750, AT1G49850, AT1G50040, AT1G50060, AT1G50190, AT1G50270, AT1G50290, AT1G50603, AT1G50650,
AT1G50659, AT1G50690, AT1G50732, AT1G50780, AT1G50880, AT1G50920, AT1G50954, AT1G51090, AT1G51130, AT1G51172, AT1G51240, AT1G51300, AT1G51310, AT1G51350, AT1G51370, AT1G51410, AT1G51540, AT1G51610, AT1G51840, AT1G51870, AT1G51970, AT1G52000, AT1G52050, AT1G52087, AT1G52100,
AT1G52120, AT1G52140, AT1G52210, AT1G52270, AT1G52415, AT1G52510, AT1G52610, AT1G52710, AT1G52855, AT1G53039, AT1G53060, AT1G53070, AT1G53163, AT1G53200, AT1G53340, AT1G53540, AT1G53600, AT1G53620, AT1G53633, AT1G53950, AT1G54095, AT1G54200, AT1G54290, AT1G54310, AT1G54420,
AT1G54460, AT1G54500, AT1G54520, AT1G54650, AT1G54660, AT1G54680, AT1G54860, AT1G54920, AT1G55152, AT1G55210, AT1G55221, AT1G55365, AT1G55380, AT1G55410, AT1G55430, AT1G55440, AT1G55450, AT1G55590, AT1G55604, AT1G55680, AT1G55690, AT1G55760, AT1G55820, AT1G55880, AT1G55915,
AT1G55964, AT1G56020, AT1G56100, AT1G56145, AT1G56210, AT1G56230, AT1G56270, AT1G56350, AT1G56385, AT1G56460, AT1G56490, AT1G56540, AT1G56612, AT1G56670, AT1G57610, AT1G57740, AT1G58007, AT1G58037, AT1G58040, AT1G58170, AT1G58235, AT1G58248, AT1G58265, AT1G58590, AT1G58643,
AT1G59535, AT1G59740, AT1G59860, AT1G59970, AT1G60020, AT1G60095, AT1G60230, AT1G60380, AT1G60505, AT1G60525, AT1G60680, AT1G60760, AT1G60783, AT1G61255, AT1G61390, AT1G61610, AT1G61620, AT1G61660, AT1G61740, AT1G61750, AT1G61760, AT1G61770, AT1G61780, AT1G61850, AT1G61860,
AT1G61900, AT1G61920, AT1G61930, AT1G62050, AT1G62085, AT1G62240, AT1G62310, AT1G62330, AT1G62333, AT1G62480, AT1G62520, AT1G62630, AT1G62660, AT1G62840, AT1G62863, AT1G62870, AT1G62880, AT1G62970, AT1G62981, AT1G63040, AT1G63230, AT1G63310, AT1G63340, AT1G63350, AT1G63420,
AT1G63570, AT1G63720, AT1G63730, AT1G63810, AT1G63830, AT1G63840, AT1G64035, AT1G64065, AT1G64290, AT1G64380, AT1G64385, AT1G64405, AT1G64450, AT1G64490, AT1G64500, AT1G64510, AT1G64530, AT1G64580, AT1G64650, AT1G64760, AT1G64890, AT1G65020, AT1G65070, AT1G65130, AT1G65385,
AT1G65570, AT1G65710, AT1G65830, AT1G66080, AT1G66130, AT1G66180, AT1G66190, AT1G66210, AT1G66245, AT1G66360, AT1G66430, AT1G66460, AT1G66553, AT1G66760, AT1G66870, AT1G66900, AT1G66990, AT1G67020, AT1G67035, AT1G67270, AT1G67310, AT1G67365, AT1G67420, AT1G67570, AT1G67750,
AT1G67760, AT1G67850, AT1G67860, AT1G67865, AT1G67875, AT1G67900, AT1G67920, AT1G67950, AT1G68030, AT1G68040, AT1G68110, AT1G68220, AT1G68250, AT1G68330, AT1G68390, AT1G68470, AT1G68500, AT1G68552, AT1G68568, AT1G68585, AT1G68620, AT1G68680, AT1G68850, AT1G68905, AT1G68960,
AT1G69030, AT1G69080, AT1G69100, AT1G69160, AT1G69252, AT1G69470, AT1G69526, AT1G69550, AT1G69572, AT1G69680, AT1G69760, AT1G69790, AT1G69860, AT1G69950, AT1G70000, AT1G70050, AT1G70150, AT1G70250, AT1G70270, AT1G70390, AT1G70420, AT1G70630, AT1G70770, AT1G70900, AT1G70944,
AT1G70970, AT1G71170, AT1G71235, AT1G71410, AT1G71490, AT1G71690, AT1G71780, AT1G71828, AT1G71850, AT1G71865, AT1G71870, AT1G71950, AT1G71980, AT1G72010, AT1G72100, AT1G72110, AT1G72120, AT1G72125, AT1G72140, AT1G72160, AT1G72210, AT1G72500, AT1G72510, AT1G72530, AT1G72570,
AT1G72580, AT1G72700, AT1G72810, AT1G72820, AT1G72840, AT1G73066, AT1G73210, AT1G73240, AT1G73350, AT1G73480, AT1G73560, AT1G73610, AT1G73750, AT1G73860, AT1G73875, AT1G73885, AT1G73940, AT1G74010, AT1G74330, AT1G74410, AT1G74458, AT1G74630, AT1G74640, AT1G74680, AT1G74730,
AT1G74840, AT1G74940, AT1G75000, AT1G75050, AT1G75200, AT1G75360, AT1G75370, AT1G75420, AT1G75460, AT1G75670, AT1G75710, AT1G75760, AT1G75770, AT1G75800, AT1G75810, AT1G75880, AT1G75891, AT1G75900, AT1G76020, AT1G76170, AT1G76185, AT1G76270, AT1G76360, AT1G76380, AT1G76580,
AT1G76610, AT1G76630, AT1G76640, AT1G76670, AT1G76720, AT1G76840, AT1G76870, AT1G76878, AT1G76880, AT1G76892, AT1G76910, AT1G76940, AT1G76954, AT1G77010, AT1G77122, AT1G77200, AT1G77260, AT1G77280, AT1G77340, AT1G77480, AT1G77500, AT1G77600, AT1G77680, AT1G77730, AT1G77780,
AT1G77790, AT1G77800, AT1G77855, AT1G77880, AT1G77932, AT1G77940, AT1G78010, AT1G78030, AT1G78040, AT1G78060, AT1G78070, AT1G78095, AT1G78230, AT1G78260, AT1G78310, AT1G78400, AT1G78410, AT1G78450, AT1G78480, AT1G78620, AT1G78640, AT1G78750, AT1G78780, AT1G78820, AT1G78840,
AT1G78850, AT1G78860, AT1G78910, AT1G79170, AT1G79420, AT1G79520, AT1G79600, AT1G79620, AT1G79630, AT1G79740, AT1G80000, AT1G80060, AT1G80130, AT1G80180, AT1G80230, AT1G80250, AT1G80290, AT1G80380, AT1G80555, AT1G80580, AT1G80630, AT1G80750, AT1G80850, AT1G80930, AT1G80960,
AT2G01008, AT2G01010, AT2G01023, AT2G01034, AT2G01070, AT2G01080, AT2G01160, AT2G01410, AT2G01480, AT2G01580, AT2G01610, AT2G01640, AT2G01680, AT2G01720, AT2G01755, AT2G01970, AT2G01990, AT2G02060, AT2G02061, AT2G02148, AT2G02330, AT2G02660, AT2G02680, AT2G02835, AT2G03000,
AT2G03100, AT2G03230, AT2G03250, AT2G03320, AT2G03370, AT2G03540, AT2G03972, AT2G03990, AT2G04010, AT2G04080, AT2G04090, AT2G04100, AT2G04190, AT2G04280, AT2G04360, AT2G04495, AT2G04680, AT2G04790, AT2G05290, AT2G05360, AT2G05500, AT2G05580, AT2G05715, AT2G05765, AT2G05770,
AT2G05790, AT2G05812, AT2G05980, AT2G05995, AT2G06025, AT2G06040, AT2G06045, AT2G06120, AT2G06170, AT2G06420, AT2G06885, AT2G07360, AT2G07660, AT2G07711, AT2G07716, AT2G09800, AT2G10050, AT2G10253, AT2G10260, AT2G10300, AT2G10950, AT2G11005, AT2G11462, AT2G11940, AT2G12000,
AT2G12385, AT2G12462, AT2G12630, AT2G12646, AT2G12960, AT2G13110, AT2G13180, AT2G13274, AT2G13300, AT2G13431, AT2G13440, AT2G13660, AT2G13690, AT2G13960, AT2G13970, AT2G13975, AT2G14045, AT2G14180, AT2G14220, AT2G14245, AT2G14255, AT2G14605, AT2G14830, AT2G14840, AT2G14846,
AT2G14860, AT2G15017, AT2G15170, AT2G15270, AT2G15300, AT2G15318, AT2G15320, AT2G15325, AT2G15345, AT2G15440, AT2G15630, AT2G15640, AT2G15880, AT2G16140, AT2G16230, AT2G16360, AT2G16367, AT2G16450, AT2G16760, AT2G16790, AT2G16990, AT2G17140, AT2G17280, AT2G17300, AT2G17600,
AT2G17630, AT2G17680, AT2G17695, AT2G17705, AT2G17860, AT2G17880, AT2G18070, AT2G18162, AT2G18193, AT2G18220, AT2G18340, AT2G18370, AT2G18480, AT2G18560, AT2G18570, AT2G18620, AT2G18670, AT2G18690, AT2G18890, AT2G19120, AT2G19130, AT2G19150, AT2G19180, AT2G19260, AT2G19290,
AT2G19410, AT2G19630, AT2G19650, AT2G19660, AT2G19806, AT2G19825, AT2G19840, AT2G19850, AT2G19980, AT2G20010, AT2G20060, AT2G20110, AT2G20142, AT2G20270, AT2G20350, AT2G20495, AT2G20590, AT2G20720, AT2G20724, AT2G20784, AT2G20790, AT2G20835, AT2G20920, AT2G20930, AT2G20950,
AT2G21045, AT2G21080, AT2G21100, AT2G21130, AT2G21180, AT2G21230, AT2G21290, AT2G21385, AT2G21560, AT2G21680, AT2G21830, AT2G21840, AT2G21850, AT2G21990, AT2G22088, AT2G22122, AT2G22150, AT2G22270, AT2G22280, AT2G22340, AT2G22426, AT2G22460, AT2G22590, AT2G22690, AT2G22730,
AT2G22790, AT2G22795, AT2G22802, AT2G22820, AT2G22890, AT2G22900, AT2G22905, AT2G23067, AT2G23100, AT2G23118, AT2G23120, AT2G23210, AT2G23321, AT2G23390, AT2G23400, AT2G23540, AT2G23672, AT2G23690, AT2G23755, AT2G23840, AT2G23900, AT2G24130, AT2G24230, AT2G24310, AT2G24420,
AT2G24545, AT2G24560, AT2G24615, AT2G24650, AT2G24700, AT2G24800, AT2G25130, AT2G25185, AT2G25200, AT2G25210, AT2G25220, AT2G25330, AT2G25355, AT2G25409, AT2G25430, AT2G25482, AT2G25625, AT2G25650, AT2G25730, AT2G25737, AT2G25760, AT2G25790, AT2G25800, AT2G25910, AT2G25950,
AT2G25964, AT2G26200, AT2G26240, AT2G26340, AT2G26455, AT2G26511, AT2G26680, AT2G26690, AT2G26692, AT2G26695, AT2G26720, AT2G26730, AT2G26840, AT2G27060, AT2G27160, AT2G27240, AT2G27310, AT2G27385, AT2G27430, AT2G27480, AT2G27500, AT2G27580, AT2G27660, AT2G27700, AT2G27830,
AT2G27935, AT2G28080, AT2G28085, AT2G28120, AT2G28130, AT2G28220, AT2G28450, AT2G28460, AT2G28480, AT2G28507, AT2G28510, AT2G28590, AT2G28690, AT2G28720, AT2G28780, AT2G28790, AT2G28810, AT2G28920, AT2G29210, AT2G29240, AT2G29654, AT2G29660, AT2G29800, AT2G29970, AT2G30020,
AT2G30032, AT2G30050, AT2G30230, AT2G30300, AT2G30530, AT2G30660, AT2G30830, AT2G31005, AT2G31345, AT2G31390, AT2G31460, AT2G31670, AT2G31800, AT2G31990, AT2G32150, AT2G32160, AT2G32220, AT2G32350, AT2G32380, AT2G32430, AT2G32490, AT2G32520, AT2G32550, AT2G32710, AT2G32970,
AT2G33520, AT2G33550, AT2G33620, AT2G33630, AT2G33690, AT2G33705, AT2G33780, AT2G33793, AT2G33847, AT2G33850, AT2G33855, AT2G34020, AT2G34060, AT2G34080, AT2G34140, AT2G34250, AT2G34290, AT2G34300, AT2G34360, AT2G34380, AT2G34540, AT2G34585, AT2G34610, AT2G34655, AT2G34810,
AT2G34910, AT2G34970, AT2G35070, AT2G35208, AT2G35290, AT2G35387, AT2G35470, AT2G35540, AT2G35570, AT2G35580, AT2G35590, AT2G35765, AT2G35850, AT2G35910, AT2G35945, AT2G36030, AT2G36090, AT2G36110, AT2G36130, AT2G36200, AT2G36220, AT2G36320, AT2G36470, AT2G36560, AT2G36570,
AT2G36571, AT2G36690, AT2G36695, AT2G36895, AT2G36950, AT2G36970, AT2G37000, AT2G37035, AT2G37110, AT2G37140, AT2G37150, AT2G37200, AT2G37240, AT2G37290, AT2G37310, AT2G37370, AT2G37530, AT2G37580, AT2G37750, AT2G37800, AT2G37880, AT2G37950, AT2G37960, AT2G37980, AT2G38000,
AT2G38010, AT2G38152, AT2G38160, AT2G38240, AT2G38330, AT2G38480, AT2G38520, AT2G38550, AT2G38590, AT2G38630, AT2G38730, AT2G38870, AT2G38920, AT2G38970, AT2G39000, AT2G39210, AT2G39240, AT2G39360, AT2G39415, AT2G39805, AT2G39920, AT2G39975, AT2G39980, AT2G40116, AT2G40130,
AT2G40200, AT2G40230, AT2G40233, AT2G40240, AT2G40270, AT2G40360, AT2G40400, AT2G40450, AT2G40460, AT2G40480, AT2G40990, AT2G41130, AT2G41170, AT2G41178, AT2G41231, AT2G41410, AT2G41440, AT2G41610, AT2G41670, AT2G41710, AT2G41730, AT2G41750, AT2G41770, AT2G41800, AT2G41870,
AT2G41990, AT2G42005, AT2G42140, AT2G42220, AT2G42230, AT2G42270, AT2G42310, AT2G42320, AT2G42360, AT2G42425, AT2G42485, AT2G42490, AT2G42520, AT2G42660, AT2G42835, AT2G42900, AT2G42920, AT2G42990, AT2G43090, AT2G43140, AT2G43141, AT2G43150, AT2G43235, AT2G43310, AT2G43465,
AT2G43480, AT2G43550, AT2G43580, AT2G43590, AT2G43700, AT2G43800, AT2G43850, AT2G44030, AT2G44060, AT2G44130, AT2G44210, AT2G44340, AT2G44360, AT2G44400, AT2G44630, AT2G44798, AT2G44800, AT2G44830, AT2G44940, AT2G45040, AT2G45180, AT2G45220, AT2G45290, AT2G45340, AT2G45406,
AT2G45460, AT2G45590, AT2G45610, AT2G45620, AT2G45630, AT2G45710, AT2G45820, AT2G45910, AT2G45940, AT2G46040, AT2G46160, AT2G46170, AT2G46250, AT2G46300, AT2G46490, AT2G46520, AT2G46535, AT2G46550, AT2G46690, AT2G46735, AT2G46915, AT2G46930, AT2G46940, AT2G47120, AT2G47340,
AT2G47370, AT2G47410, AT2G47530, AT2G47550, AT2G47670, AT2G47680, AT2G47720, AT2G47780, AT2G47844, AT2G47890, AT2G47960, AT2G47970, AT2G48020, AT2G48090, AT3G01085, AT3G01160, AT3G01170, AT3G01175, AT3G01210, AT3G01325, AT3G01400, AT3G01430, AT3G01472, AT3G01490, AT3G01520,
AT3G01570, AT3G01690, AT3G01760, AT3G01810, AT3G01830, AT3G01850, AT3G01860, AT3G01880, AT3G01930, AT3G01950, AT3G02010, AT3G02060, AT3G02065, AT3G02242, AT3G02250, AT3G02290, AT3G02610, AT3G02710, AT3G02740, AT3G02750, AT3G02900, AT3G03000, AT3G03070, AT3G03150, AT3G03280,
AT3G03410, AT3G03440, AT3G03580, AT3G03670, AT3G03776, AT3G03852, AT3G03855, AT3G03870, AT3G03890, AT3G03990, AT3G04010, AT3G04040, AT3G04050, AT3G04160, AT3G04500, AT3G04525, AT3G04550, AT3G04590, AT3G04717, AT3G04732, AT3G04820, AT3G04840, AT3G04854, AT3G04900, AT3G04970

Transcription factor: AT5G52020
